# amino acid metabolic process

Organism: Canis lupus familiaris
Source: Gene Ontology annotations
Aspect: biological process
Evidence codes: IEA electronic annotation

The chemical reactions and pathways involving amino acids, carboxylic acids containing one or more amino groups.

Genes annotated directly: involved in, IEA (17):
- SGSM2 (small G protein signaling modulator 2)
- GLDC (glycine decarboxylase)
- GOT2 (glutamic-oxaloacetic transaminase 2)
- THA1 (threonine aldolase 1)
- ABHD14A (abhydrolase domain containing 14A)
- CAD (carbamoyl-phosphate synthetase 2, aspartate transcarbamylase, and dihydroorotase)
- SDS (serine dehydratase)
- GLUD1 (glutamate dehydrogenase 1)
- DIO1 (iodothyronine deiodinase 1)
- OTC (ornithine transcarbamylase)
- DDC (dopa decarboxylase)
- GOT1 (glutamic-oxaloacetic transaminase 1)
- A0A8I3Q2X4
- PM20D1 (peptidase M20 domain containing 1)
- HDC (histidine decarboxylase)
- A0A8I3P3N0
- TAT (tyrosine aminotransferase)

Further genes annotated to more specific terms (200):
ACADSB, ASS1, ABAT, AADAT, DDAH1, AARS1, ALDH18A1, DAO, HGD, PFAS, UCP2, YARS2, QARS1, ASL, IVD, RARS1, HSD17B10, GPT2, PSAT1, A0A8I3RZY9, TDO2, LOC480510, SEPHS1, LOC119863969, MARS1,
ASPA, MCCC2, GAD1, AUH, PRODH2, GLS, MTRR, LOC477562, AGXT2, BCAT2, ETFB, ACMSD, AARS2, GCSH, NIT2, HOGA1, NADSYN1, SHMT1, GARS1, ASNS, CARS1, GCAT, MARS2, AGMAT, GSTZ1,
SARS1, AASS, APIP, CTH, GATB, GCLC, AHCY, TARS3, GGH, PPM1K, DLD, ARG2, LRRC47, HIBCH, LOC482436, NOXRED1, TH, BHMT2, FH, DDO, TARS2, A0A8I3N6Q9, DARS2, PYCR3, HACL2,
A0A8I3Q698, IDO1, NARS1, AHCYL2, CTPS1, A0A8I3S8Y2, YARS1, ETFA, PPAT, CARNMT1, KYNU, UROC1, GFPT1, IARS1, HPDL, BCAT1, GLS2, HMGCL, PARS2, PSPH, GCLM, PYCR1, MTR, WARS2, CARNS1,
BAAT, ALDH5A1, PIPOX, HAL, ALDH6A1, DARS1, AFMID, A0A8I3MNV6, AMDHD1, A0A8I3NA09, BCKDHA, CBS, SLC25A44, A0A8I3RWV7, SIRT4, IL4I1, IDO2, EARS2, EPRS1, BLMH, TPH1, BPHL, ACAT1, WARS1, AASDH,
A0A8I3PSZ3, GAD2, DALRD3, HARS1, GLYAT, FAH, PCBD1, MRI1, MTHFR, NOX4, VARS2, ADI1, LOC119863976, LARS1, GMPS, IARS2, KARS1, FARS2, HPD, HIBADH, NARS2, GATC, QDPR, TARS1, LOC119881735,
HARS2, CRYM, LOC483960, KMO, AMT, DPYD, GFPT2, A0A8I3ML56, OAT, ENOPH1, GPT, LOC119868948, CDO1, ASNSD1, TPH2, VARS1, SEPHS2, NOS2, DHTKD1, NAGS, NOS3, A0A8I3MR17, AGXT, QRSL1, DBT,
HAAO, SLC25A2, BHMT, CTPS2, SHMT2, SDSL, RARS2, HMGCLL1, AHCYL1, PAH, CPS1, GLUL, ARG1, PYCR2, FARSA, ENOSF1, A0A8I3NL75, TDH, CARS2, NOS1, ALDH4A1, SARS2, MMUT, LARS2, QPRT

Identifier: GO:0006520
Synonyms: cellular amino acid metabolic process; cellular amino acid metabolism
Parent terms: is a primary metabolic process
Child terms with annotated genes: arginine metabolic process (14); aspartate metabolic process (5); glutamate metabolic process (13); amino acid biosynthetic process (49); amino acid catabolic process (92); aromatic amino acid metabolic process (27); branched-chain amino acid metabolic process (21); carnosine metabolic process (2); amino acid activation (49); proteinogenic amino acid metabolic process (136); non-proteinogenic amino acid metabolic process (34)
